rRNA (uridine-2'-O-ribose)-methyltransferase activity
Dictyostelium discoideum, Gene Ontology annotations

Catalysis of the reaction: a uridine in rRNA + S-adenosyl-L-methionine = a 2'-O-methyluridine in rRNA + S-adenosyl-L-homocysteine + H+.

Identifier: GO:0008650
Synonyms: rRNA (uridine-2'-O-)-methyltransferase activity
Parent terms: is a rRNA (uridine) methyltransferase activity; is a RNA 2'-O-methyltransferase activity
Aspect: molecular function
Evidence codes: IBA biological aspect of ancestor; IEA electronic annotation; ISS sequence or structural similarity

Genes annotated directly (3):
- fsjC (rRNA methyltransferase): enables, IBA
- DDB_G0277479 (hypothetical protein): enables, ISS; IEA
- fsjB (rRNA methyltransferase): enables, ISS; IBA; IEA
